Organism: Mus musculus
Source: miEAA, miRBase Seed family mature

microRNAs (2):
- mmu-miR-331-5p
- mmu-miR-6973b-5p

microRNA set: UAGGUAU
